# nuclear pore complex assembly

Organism: Sus scrofa
Source: Gene Ontology annotations
Aspect: biological process
Evidence codes: IEA electronic annotation

The aggregation, arrangement and bonding together of a set of components to form a nuclear pore complex.

Genes annotated directly: involved in, IEA (9):
AHCTF1, FXR1, NDC1, NUP107, NUP153, NUP93, NUP98, RTN4, TMEM170A

Identifier: GO:0051292
Synonyms: NPC assembly; nuclear pore assembly; nuclear pore biogenesis; nuclear pore biosynthesis; nuclear pore complex biogenesis; nuclear pore complex biosynthesis
Parent terms: is a nuclear pore organization; is a pore complex assembly
